Organism: Caenorhabditis elegans
Source: WormEnrichr library Phenotypes WormBase 2018
Set type: genes associated with a phenotype

Genes (17):
- che-12 (Crescerin-like protein che-12)
- D2092.13 (ncRNA)
- daf-16 (Forkhead box protein O)
- daf-9 (3-ketosteroid oxygenase;Cytochrome P450)
- gpa-3 (Guanine nucleotide-binding protein alpha-3 subunit)
- maco-1 (Macoilin)
- qui-1 (Protein qui-1)
- R13H8.3 (ncRNA)
- R13H8.4 (ncRNA)
- R13H8.5 (ncRNA)
- scd-2 (ALK tyrosine kinase receptor homolog scd-2)
- srbc-64 (Serpentine Receptor, class BC (Class B-like))
- srbc-66 (Serpentine Receptor, class BC (Class B-like))
- ttbk-3 (non-specific serine/threonine protein kinase)
- ttbk-4 (non-specific serine/threonine protein kinase)
- ttbk-5 (non-specific serine/threonine protein kinase)
- ttbk-7 (Protein kinase domain-containing protein)

Gene set: pheromone induced dauer formation variant WBPhenotype:0000132
